# anterior/posterior pattern specification

Organism: Drosophila melanogaster
Source: Gene Ontology annotations
Aspect: biological process
Evidence codes: IBA biological aspect of ancestor; IEA electronic annotation; IGI genetic interaction; IMP mutant phenotype; TAS traceable author statement

The regionalization process in which specific areas of cell differentiation are determined along the anterior-posterior axis. The anterior-posterior axis is defined by a line that runs from the head or mouth of an organism to the tail or opposite end of the organism.

Genes annotated directly (12):
- abd-A (abdominal A): involved in, IMP PMID:1979297; IBA
- cni (cornichon): involved in, IMP PMID:7540118
- dmpd (dampened): involved in, IMP PMID:24336107
- fsd (fates-shifted): involved in, IMP PMID:21170036
- grk (gurken): involved in, TAS PMID:9988212
- lost (lost): involved in, IGI with rump PMID:21752933; IMP PMID:21752933
- Moe (Moesin): involved in, TAS PMID:15183186
- N (Notch): involved in, IEA
- pcs (parcas): involved in, IMP PMID:16987509
- retn (retained): involved in, IMP PMID:10477301
- rump (rumpelstiltskin): involved in, IGI with lost PMID:21752933
- Ubx (Ultrabithorax): involved in, TAS PMID:10067897; IBA

Genes annotated directly: involved in, IBA (17):
Sidpn cwo Antp ftz Hesr Hey hry E(spl)mgamma-HLH E(spl)m7-HLH Dfd E(spl)mbeta-HLH E(spl)m3-HLH dpn E(spl)m5-HLH E(spl)m8-HLH Scr E(spl)mdelta-HLH

Further genes annotated to more specific terms (158):
Abd-B, aos, aPKC, armi, asun, Asx, aub, baz, bcd, bi, bic, boi, bowl, bru1, btz, cad, capu, CG7483, Chc, chic, ci, cic, clos, cnk, CSN5,
csul, csw, ct, cuff, Dad, dally, DCP1, DCP2, DCTN2-p50, Delta, Dg, didum, dlg1, dos, dpp, Dsor1, E(z), EcR, egl, en, ena, esc, eve, exu, fng,
fs(1)h, fs(1)K10, fs(1)M3, fs(1)N, Ge-1, glo, Grip128, Grip75, gt, gus, hb, hh, Hrb27C, Hsp83, ihog, IKKepsilon, inv, jvl, Khc, kni, Kots, Kr, ksr, l(2)gl, lic,
lilli, lsn, Mad, mael, mago, MED31, Mer, mir-184, mir-ban, mira, Mkrn1, mon2, msps, mus301, nanos, oc, odd, orb, osk, papi, par-1, Pat1, Pc, Pcl, ph-p,
pho, pk, Pka-C1, prd, Psc, psq, ptc, Ptip, pum, qin, Rab6, Raf, Ras85D, RasGAP1, rasp, Rbsn-5, rl, run, sax, Sce, Scm, scrib, Ser, Shc, shn,
slp1, SmD3, smg, smo, sob, spir, spn-A, spn-B, spn-D, spn-E, spn-F, sqa, sqd, sqh, Sry-delta, stau, Sulf1, swa, tej, tkv, tll, Tm1, tor, trk, tsl,
tsu, tud, vas, vls, Vps25, Vps36, wg, zip

Identifier: GO:0009952
Parent terms: is a regionalization
Child terms with annotated genes: anterior region determination (2); posterior abdomen determination (1); periodic partitioning by pair rule gene (8); compartment pattern specification (10); anterior/posterior pattern specification, imaginal disc (27); anterior/posterior axis specification (128); embryonic heart tube anterior/posterior pattern specification (3)
